# regulation of neural retina development

Organism: Danio rerio
Source: ZFIN single-gene phenotypes, by affected structure or process
Aspect: biological process

Any process that modulates the rate, frequency, or extent of neural retina development, the progression of the neural retina over time from its initial formation to the mature structure. The neural retina is the part of the retina that contains neurons and photoreceptor cells.

Genes whose perturbation gives this phenotype (1):
- id2a (inhibitor of DNA binding 2a): (disrupted) WT + MO1-id2a ZDB-PUB-101018-26

Identifier: GO:0061074
Parent terms: is a regulation of developmental process
Regulates: regulates neural retina development
